# Foxc1 (forkhead box C1)

Organism: Mus musculus
Source: TFLink, small-scale evidence

Targets (9):
- Hey2 (hairy/enhancer-of-split related with YRPW motif 2): inferred by curator [TRRUST]; PMID 29087512, 18545664
- Runx2 (runt related transcription factor 2): inferred by curator [TRRUST]; PMID 29087512, 23145080
- Litaf (LPS-induced TN factor): inferred by curator [TRRUST]; PMID 29087512, 12533514
- Snai1 (snail family zinc finger 1): inferred by curator [TRRUST]; PMID 22911555, 29087512
- Cxcl12 (C-X-C motif chemokine ligand 12): inferred by curator [TRRUST]; PMID 24590069, 29087512, 22248045
- Cxcr4 (C-X-C motif chemokine receptor 4): inferred by curator [TRRUST]; PMID 18187037, 29087512
- Tbx1 (T-box 1): inferred by curator [TRRUST]; PMID 29087512, 12533514
- Dll4 (delta like canonical Notch ligand 4): inferred by curator [TRRUST]; PMID 16678147, 29087512, 18545664
- Msx2 (msh homeobox 2): inferred by curator [TRRUST]; PMID 29087512, 23145080
